# D-serine ammonia-lyase activity

Organism: Aspergillus nidulans FGSC A4
Source: Gene Ontology annotations
Aspect: molecular function
Evidence codes: IBA biological aspect of ancestor; IEA electronic annotation

Catalysis of the reaction: D-serine = pyruvate + NH4+.

Genes annotated directly (2):
- ANIA_07140 (D-serine ammonia-lyase DSD1): enables, IBA; IEA
- ANIA_02525 (threo-3-hydroxy-L-aspartate ammonia-lyase SRY1): enables, IBA

Identifier: GO:0008721
Parent terms: is a ammonia-lyase activity
